laminin trimer
Canis lupus familiaris, Gene Ontology annotations

A large, extracellular glycoprotein complex composed of three different polypeptide chains, alpha, beta and gamma. Provides an integral part of the structural scaffolding of basement membranes.

Identifier: GO:0043256
Parent terms: is a extracellular protein-containing complex; part of laminin network
Child terms with annotated genes: laminin-111 trimer (2); laminin-211 trimer (3); laminin-121 trimer (3); laminin-221 trimer (3); laminin-332 trimer (3); laminin-311 trimer (3); laminin-321 trimer (2); laminin-411 trimer (1); laminin-421 trimer (1); laminin-511 trimer (2); laminin-521 trimer (1); laminin-213 trimer (4); laminin-3B32 trimer (3); laminin-423 trimer (1); laminin-522 trimer (1); laminin-523 trimer (1)
Aspect: cellular component
Evidence codes: IBA biological aspect of ancestor; IEA electronic annotation

Genes annotated directly (3):
- LAMA1 (laminin subunit alpha 1): part of, IEA
- LAMA4 (laminin subunit alpha 4): part of, IEA
- LAMB1 (laminin subunit beta 1): part of, IEA

Genes annotated directly: part of, IBA; IEA (4):
LAMB2, LAMB3, LAMB4, NTN4

Further genes annotated to more specific terms (5):
LAMA2, LAMA3, LAMC1, LAMC2, LAMC3
